L-serine transmembrane transporter activity
Saccharomyces cerevisiae S288C, Gene Ontology annotations

Enables the transfer of L-serine from one side of a membrane to the other. L-serine is the L-enantiomer of 2-amino-3-hydroxypropanoic acid.

Identifier: GO:0015194
Parent terms: is a L-amino acid transmembrane transporter activity
Aspect: molecular function
Evidence codes: IBA biological aspect of ancestor; IDA direct assay

Genes annotated directly (4):
- AVT5 (amino acid transporter): enables, IBA
- AVT6 (aspartate/glutamate transporter): enables, IBA
- AVT7 (Avt7p): enables, IBA
- FSF1 (Fsf1p): enables, IDA PMID:30442778
